GO term: sphingomyelin phosphodiesterase D activity
Species: Caenorhabditis elegans
Database: Gene Ontology annotations
Description: Catalysis of the reaction: H2O + sphingomyelin = ceramide 1-phosphate + choline + H+.
Identifier: GO:0050290
Parent terms: is a sphingomyelin phosphodiesterase activity
Aspect: molecular function
Evidence codes: IBA biological aspect of ancestor; IEA electronic annotation; ISS sequence or structural similarity

Genes annotated directly (1):
- R05D11.9 (Sphingomyelin phosphodiesterase 4): enables, IEA; IBA; ISS PMID:16517606
